# rno-miR-6331

Organism: Rattus norvegicus
Source: miRDB v6.0
Method: targets predicted by MirTarget, scored from 50 to 100; a score above 80 is most likely real

Predicted targets, score 80 to 90 (47):
- Akirin1 (akirin 1)
- Ano4 (anoctamin 4)
- Arid3b (AT-rich interaction domain 3B)
- Ca7 (carbonic anhydrase 7)
- Ccl28 (C-C motif chemokine ligand 28)
- Col1a1 (collagen type I alpha 1 chain)
- Cyyr1 (cysteine and tyrosine rich 1)
- Dennd1a (DENN domain containing 1A)
- Dipk2a (divergent protein kinase domain 2A)
- Dmgdh (dimethylglycine dehydrogenase)
- Drd2 (dopamine receptor D2)
- Fitm2 (fat storage-inducing transmembrane protein 2)
- Ftmt (ferritin mitochondrial)
- Gatad2a (GATA zinc finger domain containing 2A)
- Gja3 (gap junction protein, alpha 3)
- Hic2 (HIC ZBTB transcriptional repressor 2)
- Itgb4 (integrin subunit beta 4)
- Jpt2 (Jupiter microtubule associated homolog 2)
- Klf11 (KLF transcription factor 11)
- Lingo2 (leucine rich repeat and Ig domain containing 2)
- Man1a2 (mannosidase, alpha, class 1A, member 2)
- Mtmr10 (myotubularin related protein 10)
- Ncam2 (neural cell adhesion molecule 2)
- Nexmif (neurite extension and migration factor)
- Nfatc1 (nuclear factor of activated T-cells 1)
- Nhlh2 (nescient helix loop helix 2)
- Nr3c2 (nuclear receptor subfamily 3, group C, member 2)
- Nsun6 (NOP2/Sun RNA methyltransferase 6)
- Pcgf6 (polycomb group ring finger 6)
- Pou2f1 (POU class 2 homeobox 1)
- Ppp1r7 (protein phosphatase 1, regulatory subunit 7)
- Ralbp1 (ralA binding protein 1)
- Reep3 (receptor accessory protein 3)
- Runx2 (RUNX family transcription factor 2)
- Sec61b (SEC61 translocon subunit beta)
- Slc38a2 (solute carrier family 38, member 2)
- Stag1 (STAG1 cohesin complex component)
- Tdp2 (tyrosyl-DNA phosphodiesterase 2)
- Tent5a (terminal nucleotidyltransferase 5A)
- Tmem150a (transmembrane protein 150A)
- Tmtc2 (transmembrane O-mannosyltransferase targeting cadherins 2)
- Txlng (taxilin gamma)
- Usp46 (ubiquitin specific peptidase 46)
- Vdac1 (voltage-dependent anion channel 1)
- Wdpcp (WD repeat containing planar cell polarity effector)
- Ybx3 (Y box binding protein 3)
- Zfp418 (zinc finger protein 418)

Predicted targets, score 90 to 100 (25):
Cast, Idh1, Zcchc12, Ddx50, Nemf, Slc25a21, Kif16b, Brd1, Tfg, Fam222b, Elp4, Epb41l3, Ap1s3, Rnf10, Tpd52l1, Cd48, Traf3, Ppp6r3, Dhx9, Maml1, Lpgat1, Crebrf, Gabbr2, Snx30, Gpr22
